octanoic acid
Homo sapiens, DSigDB

Evidence: PubChem bioassay activity

Targets (1):
- NR0B1 (nuclear receptor subfamily 0 group B member 1)
